Organism: Pseudomonas aeruginosa PAO1
Source: Gene Ontology annotations
Aspect: molecular function
Evidence codes: IBA biological aspect of ancestor

Genes annotated directly (1):
- PA3200 (hypothetical protein): enables, IBA

Further genes annotated to more specific terms (1):
recJ

GO term: 5'-3' DNA exonuclease activity
Catalysis of the sequential cleavage of mononucleotides from a free 5' terminus of a DNA molecule.
Identifier: GO:0035312
Synonyms: 5'-3' exodeoxyribonuclease activity
Parent terms: is a 5'-3' exonuclease activity; is a DNA exonuclease activity, producing 5'-phosphomonoesters
Child terms with annotated genes: single-stranded DNA 5'-3' DNA exonuclease activity (1)
